Gene list: Cockayne syndrome
Species: Homo sapiens
Database: Enrichr library Rare Diseases AutoRIF Gene Lists
Set type: genes associated with a disease
Resource: https://amp.pharm.mssm.edu/geneshot/

Genes (104):
- ADA (adenosine deaminase)
- APC (APC regulator of Wnt signaling pathway)
- APEX1 (apurinic/apyrimidinic endodeoxyribonuclease 1)
- APTX (aprataxin)
- ATF2 (activating transcription factor 2)
- ATF3 (activating transcription factor 3)
- ATM (ATM serine/threonine kinase)
- ATR (ATR checkpoint kinase)
- BACH1 (BTB domain and CNC homolog 1)
- BAX (BCL2 associated X, apoptosis regulator)
- BCL2L1 (BCL2 like 1)
- BDNF (brain derived neurotrophic factor)
- BLM (BLM RecQ like helicase)
- BRCA1 (BRCA1 DNA repair associated)
- BRCA2 (BRCA2 DNA repair associated)
- C5 (complement C5)
- CDA (cytidine deaminase)
- CDK7 (cyclin dependent kinase 7)
- CDKN1A (cyclin dependent kinase inhibitor 1A)
- CDKN2A (cyclin dependent kinase inhibitor 2A)
- COIL (coilin)
- COL7A1 (collagen type VII alpha 1 chain)
- CPD (carboxypeptidase D)
- CTCF (CCCTC-binding factor)
- CUL4A (cullin 4A)
- DCC (DCC netrin 1 receptor)
- DDB1 (damage specific DNA binding protein 1)
- DDB2 (damage specific DNA binding protein 2)
- DDC (dopa decarboxylase)
- DDX11 (DEAD/H-box helicase 11)
- DHFR (dihydrofolate reductase)
- DNMT3B (DNA methyltransferase 3 beta)
- EGF (epidermal growth factor)
- ELL (elongation factor for RNA polymerase II)
- EP300 (EP300 lysine acetyltransferase)
- EPM2A (EPM2A glucan phosphatase, laforin)
- ERCC1 (ERCC excision repair 1, endonuclease non-catalytic subunit)
- ERCC2 (ERCC excision repair 2, TFIIH core complex helicase subunit)
- ERCC3 (ERCC excision repair 3, TFIIH core complex helicase subunit)
- ERCC4 (ERCC excision repair 4, endonuclease catalytic subunit)
- ERCC5 (ERCC excision repair 5, endonuclease)
- ERCC6 (ERCC excision repair 6, chromatin remodeling factor)
- ERCC8 (ERCC excision repair 8, CSA ubiquitin ligase complex subunit)
- FANCM (FA complementation group M)
- FEN1 (flap structure-specific endonuclease 1)
- FGG (fibrinogen gamma chain)
- FHIT (fragile histidine triad diadenosine triphosphatase)
- GAL (galanin and GMAP prepropeptide)
- GTF2H5 (general transcription factor IIH subunit 5)
- H2AX (H2A.X variant histone)
- HIF1A (hypoxia inducible factor 1 subunit alpha)
- HMGN1 (high mobility group nucleosome binding domain 1)
- HPRT1 (hypoxanthine phosphoribosyltransferase 1)
- IFIH1 (interferon induced with helicase C domain 1)
- IGF1 (insulin like growth factor 1)
- LMNA (lamin A/C)
- MDM2 (MDM2 proto-oncogene)
- MLH1 (mutL homolog 1)
- MSC (musculin)
- MSH2 (mutS homolog 2)
- MSH3 (mutS homolog 3)
- MYC (MYC proto-oncogene, bHLH transcription factor)
- NEIL1 (nei like DNA glycosylase 1)
- NEIL2 (nei like DNA glycosylase 2)
- NTHL1 (nth like DNA glycosylase 1)
- OGG1 (8-oxoguanine DNA glycosylase)
- PARP1 (poly(ADP-ribose) polymerase 1)
- PCNA (proliferating cell nuclear antigen)
- PGBD3 (piggyBac transposable element derived 3)
- PSMC5 (proteasome 26S subunit, ATPase 5)
- RAD1 (RAD1 checkpoint DNA exonuclease)
- RAD23B (RAD23 nucleotide excision repair protein B)
- RAD51 (RAD51 recombinase)
- RAD51C (RAD51 paralog C)
- RAD52 (RAD52 DNA repair protein)
- RBX1 (ring-box 1)
- RECQL (RecQ like helicase)
- RECQL4 (RecQ like helicase 4)
- RHO (rhodopsin)
- RIGI (RNA sensor RIG-I)
- RPA1 (replication protein A1)
- RPE (ribulose-5-phosphate-3-epimerase)
- RRM1 (ribonucleotide reductase catalytic subunit M1)
- SIRT1 (sirtuin 1)
- SLX4 (SLX4 structure-specific endonuclease subunit)
- SP1 (Sp1 transcription factor)
- TAF6 (TATA-box binding protein associated factor 6)
- TBP (TATA-box binding protein)
- TDP1 (tyrosyl-DNA phosphodiesterase 1)
- TEAD1 (TEA domain transcription factor 1)
- TG (thyroglobulin)
- TOP1 (DNA topoisomerase I)
- TP53 (tumor protein p53)
- UBD (ubiquitin like modifier D)
- UFD1 (ubiquitin recognition factor in ER associated degradation 1)
- USP7 (ubiquitin specific peptidase 7)
- UVSSA (UV stimulated scaffold protein A)
- VCP (valosin containing protein)
- WRN (WRN RecQ like helicase)
- XAB2 (XPA binding protein 2)
- XPA (XPA, DNA damage recognition and repair factor)
- XPC (XPC complex subunit, DNA damage recognition and repair factor)
- XRCC1 (X-ray repair cross complementing 1)
- XRCC6 (X-ray repair cross complementing 6)
